Organism: Homo sapiens
Source: Enrichr library DepMap CRISPR GeneDependency CellLines 2023
Set type: genes whose CRISPR knockout reduces the fitness of a cancer cell line
Resource: https://depmap.org/

Genes (315):
CHTF8 CRYGD TAF5L AK2 NDUFA13 NARS2 CDC25B EXOC4 MRPS7 CD276 ZBTB7A COX5B RPL41 MRPL24 TAF6L AMBRA1 IKBKG PKN2 PCNT KIF2C EMC2 DROSHA FOSL1 ATP5MC1 BCAP31
ATXN10 PARS2 TWF1 TRAPPC2L FGFR1 THRAP3 MMGT1 LST1 TMSB4X CAND1 POLR3D NAA30 MAP1LC3B TADA3 DCTN1 BARD1 GPI MRPS6 KRTAP5-3 ZNF236 MIMS1 YPEL1 RANBP1 DDX19A EARS2
CDIN1 EP300 ENO1 DSCC1 GOLGA6D TLCD1 BRAT1 FAM50A NSMCE4A KAT2A SLC25A5 NDUFV1 ATAD5 TUBE1 COA5 MAP3K7 MRPS31 G6PD CNOT2 MED7 RAB42 SGO2 GOLT1B SLC25A28 RHOA
CDS2 BET1 EIF3K RBIS PRKRIP1 EEFSEC RRAGC EXT1 BRCA2 ABRAXAS1 WDR73 COG4 BRCA1 CCDC43 KRABD5 RND1 TADA1 MRPL18 POLR1G NDE1 OR4C46 TOR2A BTAF1 RTTN CMIP
MRPS25 OR4K1 NFATC2IP EDC4 EIF3L MRPS9 FRS2 UBE2S DPH6 PTMS LLPH TMSB10 BBLN CACYBP RBM27 MRPL12 CIRSR CUL2 ORC3 AKR1B15 ZC3H13 CDC25A SPRING1 MCMBP SYNCRIP
TADA2A PNKP MRPS27 ATP5PO CNN2 ZNF622 TXNRD1 BCS1L CTAGE9 NDUFA6 MRPL47 DNAJA1 PDCD5 BMF COX6B1 ATMIN PRCC ZFC3H1 BAP1 NDUFB8 LCE3A CXXC1 MIX23 FOXK1 SNRNP48
AASDHPPT CTDNEP1 MRE11 MRPS2 CCDC12 AGAP9 RFWD3 VDAC2 RELA SUPT20H EMC1 C1D NSMCE1 TEN1 SEPSECS LAMTOR4 KRTAP19-3 DRAP1 STARD7 ANTXRL NME6 POT1 ELAVL1 NUP58 ADAT3
SFTA2 NUP35 PRPF39 UBE2V1 JUN RBM33 RSRC2 NR2C2AP PYURF CSH2 DNLZ MRPS17 UTP14A VEZT EXTL3 PRADC1 EIF5AL1 SOWAHC ACSL3 PRKAR1A YEATS2 TOMM70 PRDM10 COX6C NFYA
SPAG5 TAF1D TEDC1 MED19 HAPLN2 SLMAP ATP5PF RCC1L CHTF18 APH1A NAA35 ZBTB12 TPRKB PTTG1 MRPL2 HSD17B10 YTHDF2 AURKAIP1 CNOT9 TSEN34 UFC1 RBM18 EIF5B GOLGA8R TUFM
CENPP TNNT2 COXFA4 IMMT TMCO6 TUBD1 POLE4 OR10A4 EAF1 SSBP1 VPS4A KDM8 RFC1 CCDC25 SREBF1 ARID2 GMNN NDUFB4 C9orf78 VTI1B WBP4 MT2A PFDN4 NFRKB FAF2
GPX8 CPAP MRPL46 REV3L CHMP1A CWC25 GFM1 INTS15 ATP5MG FARS2 ZNHIT1 PSTK TDG CARM1 ZC3H3 RNF31 UFM1 SCAF1 RPP25L BMPR1A PNISR LARP1 ISCA1 LRRC37A2 NFE2L3
KLF16 IGLON5 MED10 THAP12 NSMCE2 ERCC6L TRNAU1AP MRPS35 XRCC2 UBA5 TEDC2 NKAPD1 FOXM1 ZNF593 ANAPC13 COX10 TRMT10C TEFM RAD50 USE1 MSL1 VEZF1 MCTS1 APC MRPS33
FIS1 LENG8 RARS2 KDSR PDCL3 DICER1 MRPL19 C18ORF21 NDUFAF3 SOCS5 IPO5 C19orf25 TRMT61A MBTPS2 GLRX5

Set: NP 3
